Organism: Drosophila melanogaster
Source: Gene Ontology annotations
Aspect: biological process
Evidence codes: IBA biological aspect of ancestor; IMP mutant phenotype; NAS non-traceable author statement

Genes annotated directly (5):
- Gar1 (Gar1 ribonucleoprotein): involved in, NAS PMID:26669894; IBA
- NHP2 (NHP2): involved in, NAS PMID:26669894
- Nop10 (Nop10 ribonucleoprotein): involved in, NAS PMID:26669894; IMP PMID:37343092
- Nop60B (Nucleolar protein at 60B): involved in, NAS PMID:26669894
- snoRNA:Psi28S-1153 (ncRNA): involved in, IMP PMID:32080190

Complexes and other annotated entities (1):
- Box H/ACA ribonucleoprotein complex: involved in, NAS PMID:26669894

GO term: snoRNA guided rRNA pseudouridine synthesis
The intramolecular conversion of uridine to pseudouridine in an rRNA molecule during ribosome biogenesis using a snoRNA guide that targets the position of pseudouridylation.
Identifier: GO:0000454
Parent terms: is a rRNA pseudouridine synthesis
